Lung_Peng05_62genes
Homo sapiens, GeneSigDB

Table 2. Amplifications in both subtypes *Loci amplified in more than 30% of cases.

Tissue: Lung
Study organism: Human
Platform: Custom cDNA Array
Source paper: PMID 16232197, Table21

Genes (44):
- DAB2 (DAB adaptor protein 2)
- EPS15 (epidermal growth factor receptor pathway substrate 15)
- TM4SF1 (transmembrane 4 L six family member 1)
- MYBL1 (MYB proto-oncogene like 1)
- LRP1B (LDL receptor related protein 1B)
- PIK3CA (phosphatidylinositol-4,5-bisphosphate 3-kinase catalytic subunit alpha)
- TPD52 (tumor protein D52)
- BCL6 (BCL6 transcription repressor)
- CDH12 (cadherin 12)
- BCL2 (BCL2 apoptosis regulator)
- ZBTB35 (zinc finger and BTB domain containing 35)
- MYC (MYC proto-oncogene, bHLH transcription factor)
- ETV5 (ETS variant transcription factor 5)
- IL7 (interleukin 7)
- MBIP (MAP3K12 binding inhibitory protein 1)
- EIF5A2 (eukaryotic translation initiation factor 5A2)
- ECT2 (epithelial cell transforming 2)
- USP13 (ubiquitin specific peptidase 13)
- PTGS2 (prostaglandin-endoperoxide synthase 2)
- RBBP8 (RB binding protein 8, endonuclease)
- DCC (DCC netrin 1 receptor)
- TP63 (tumor protein p63)
- MYCL (MYCL proto-oncogene, bHLH transcription factor)
- GHR (growth hormone receptor)
- LYN (LYN proto-oncogene, Src family tyrosine kinase)
- MME (membrane metalloendopeptidase)
- CCN3 (cellular communication network factor 3)
- SST (somatostatin)
- MLF1 (myeloid leukemia factor 1)
- TPR (translocated promoter region, nuclear basket protein)
- SKP2 (S-phase kinase associated protein 2)
- PTHLH (parathyroid hormone like hormone)
- HGF (hepatocyte growth factor)
- GRP (gastrin releasing peptide)
- RLF (RLF zinc finger)
- CDH10 (cadherin 10)
- HAS2 (hyaluronan synthase 2)
- ITGA4 (integrin subunit alpha 4)
- EXT1 (exostosin glycosyltransferase 1)
- STK3 (serine/threonine kinase 3)
- TNFSF10 (TNF superfamily member 10)
- E2F5 (E2F transcription factor 5)
- DPYD (dihydropyrimidine dehydrogenase)
- TERC (telomerase RNA component)
